Organism: Mus musculus
Source: MSigDB 2026.2.Mm, GO biological process

Members (15):
Baz1b Smc2 Smarca5 Wapl Ncapd2 Smc4 Ncapg Ccnb1 Ctps1 Mcph1 Ncapg2 Ep300 Ncaph Ncapd3 Ncaph2

Gene set: GOBP_REGULATION_OF_CHROMOSOME_CONDENSATION
regulation of chromosome condensation
Exact source: GO:0060623
